Organism: Mus musculus
Source: Alliance of Genome Resources curated wild-type expression
Aspect: anatomical structure

Genes expressed here (82):
- Pdgfra (platelet derived growth factor receptor, alpha polypeptide): (TS20, immunohistochemistry) PMID:26971580
- Chmp7 (charged multivesicular body protein 7): (TS19, RNA in situ) PMID:37573008; (TS17, RNA in situ) PMID:37573008
- Casz1 (castor zinc finger 1): (TS19, RNA in situ) PMID:41253813
- Gja1 (gap junction protein, alpha 1): (TS17, RNA in situ) PMID:14729836
- Ube2e1 (ubiquitin-conjugating enzyme E2E 1): (TS17, RNA in situ) PMID:22783725
- Epha3 (Eph receptor A3): (TS20, RNA in situ) PMID:25073978
- Vps37a (vacuolar protein sorting 37A): (TS17, RNA in situ) PMID:37573008; (TS19, RNA in situ) PMID:37573008
- Robo1 (roundabout guidance receptor 1): (TS19, RNA in situ) PMID:10433822
- Sp8 (trans-acting transcription factor 8): (TS17, RNA in situ) PMID:14526104
- Arhgap29 (Rho GTPase activating protein 29): (TS17, RNA in situ) PMID:23008150
- Bmp4 (bone morphogenetic protein 4): (TS19, RNA in situ) PMID:17442300; (TS19, RNA in situ) PMID:12694205; 5 more
- Ptch1 (patched 1): (TS17, RT-PCR) PMID:23872235
- Ybx3 (Y box protein 3): (TS19, RNA in situ) PMID:16954378
- Ist1 (IST1 factor associated with ESCRT-III): (TS17, RNA in situ) PMID:37573008; (TS19, RNA in situ) PMID:37573008
- Pdcd6ip (programmed cell death 6 interacting protein): (TS17, RNA in situ) PMID:37573008; (TS19, RNA in situ) PMID:37573008
- Tfap2b (transcription factor AP-2 beta): (TS19, RNA in situ) PMID:29122676; (TS17, RNA in situ) PMID:41253813
- Bambi (BMP and activin membrane-bound inhibitor): (TS17, RNA in situ) PMID:11165491
- Vps36 (vacuolar protein sorting 36): (TS17, RNA in situ) PMID:37573008; (TS19, RNA in situ) PMID:37573008
- Hey2 (hairy/enhancer-of-split related with YRPW motif 2): (TS19, RNA in situ) PMID:10415358
- Pclaf (PCNA clamp associated factor): (TS17, RNA in situ) PMID:16815099
- Ror2 (receptor tyrosine kinase-like orphan receptor 2): (TS17, RNA in situ) PMID:11429290
- Lef1 (lymphoid enhancer binding factor 1): (TS19, RNA in situ) PMID:32253237
- Nr2f1 (nuclear receptor subfamily 2, group F, member 1): (TS16, RNA in situ) PMID:7708064
- Fam162b (family with sequence similarity 162, member B): (TS17, RNA in situ) PMID:20016822
- Cdh1 (cadherin 1): (TS19, immunohistochemistry) PMID:32253237
- Ngfr (nerve growth factor receptor (TNFR superfamily, member 16)): (TS20, immunohistochemistry) PMID:36685938; (TS17, immunohistochemistry) PMID:36685938
- Dusp6 (dual specificity phosphatase 6): (TS19, RNA in situ) PMID:11960712
- Axin2 (axin 2): (TS19, knock-in reporter) PMID:19653310; (TS19, RNA in situ) PMID:32253237; 1 more
- Chmp2a (charged multivesicular body protein 2A): (TS17, RNA in situ) PMID:37573008; (TS19, RNA in situ) PMID:37573008
- Pax7 (paired box 7): (TS16, RNA in situ) PMID:41253813; (TS17, RNA in situ) PMID:41253813; 2 more
- Fgf10 (fibroblast growth factor 10): (TS17, RNA in situ) PMID:12615071
- Hgs (HGF-regulated tyrosine kinase substrate): (TS17, RNA in situ) PMID:37573008; (TS19, RNA in situ) PMID:37573008
- Tead3 (TEA domain family member 3): (TS19, RNA in situ) PMID:9502435
- Eya4 (EYA transcriptional coactivator and phosphatase 4): (TS17, RNA in situ) PMID:9887327
- Crabp1 (cellular retinoic acid binding protein I): (TS17, immunohistochemistry) PMID:8887314; (TS19, immunohistochemistry) PMID:1351399
- Tmem26 (transmembrane protein 26): (TS19, RNA in situ) PMID:21980401; (TS18, RNA in situ) PMID:21980401
- Ror1 (receptor tyrosine kinase-like orphan receptor 1): (TS17, RNA in situ) PMID:11429290
- Gsc (goosecoid homeobox): (TS17, RNA in situ) PMID:41253813; (TS17, RNA in situ) PMID:8101169
- Set (SET nuclear proto-oncogene): (TS17, RNA in situ) PMID:15703188
- Lpar3 (lysophosphatidic acid receptor 3): (TS19, RNA in situ) PMID:18924241
- Notch1 (notch 1): (TS18, RNA in situ) PMID:1425352; (TS19, RNA in situ) PMID:37573008
- Pdgfrb (platelet derived growth factor receptor, beta polypeptide): (TS20, immunohistochemistry) PMID:26971580
- Alx3 (aristaless-like homeobox 3): (TS19, RNA in situ) PMID:37524195; (TS17, RNA in situ) PMID:37524195
- Moxd1 (monooxygenase, DBH-like 1): (TS19, RNA in situ) PMID:29122676
- Msx2 (msh homeobox 2): (TS17, RNA in situ) PMID:9541203; (TS17, RNA in situ) PMID:26661618; 2 more
- Id1 (inhibitor of DNA binding 1, HLH protein): (TS20, RNA in situ) PMID:8405673
- Ybx1 (Y box protein 1): (TS19, RNA in situ) PMID:16954378
- Pax3 (paired box 3): (TS18, immunohistochemistry) PMID:18666806
- Enpp2 (ectonucleotide pyrophosphatase/phosphodiesterase 2): (TS17, RNA in situ) PMID:17366625
- Wnt11 (WNT family member 11): (TS19, RNA in situ) PMID:7547479
- Nr2f2 (nuclear receptor subfamily 2, group F, member 2): (TS16, RNA in situ) PMID:7708064
- Prdm16 (PR domain containing 16): (TS19, RNA in situ) PMID:19853285
- Mkx (mohawk homeobox): (TS19, RNA in situ) PMID:16426902
- Msx1 (msh homeobox 1): (TS19, RNA in situ) PMID:8861098; (TS19, RNA in situ) PMID:8622765; 4 more
- Epha7 (Eph receptor A7): (TS20, RNA in situ) PMID:25073978; (TS19, RNA in situ) PMID:25073978
- Fgf17 (fibroblast growth factor 17): (TS17, RT-PCR) PMID:23872235
- Pgap2 (post-GPI attachment to proteins 2): (TS17, knock-in reporter) PMID:31232685
- Fgf8 (fibroblast growth factor 8): (TS18, RNA in situ) PMID:7583127; (TS17, RT-PCR) PMID:23872235; 1 more
- Ran (RAN, member RAS oncogene family): (TS16, RNA in situ) PMID:11900983
- Kat6b (K(lysine) acetyltransferase 6B): (TS19, knock-in reporter) PMID:14766340
- Dlx2 (distal-less homeobox 2): (TS17, RNA in situ) PMID:9541203
- Irx5 (Iroquois homeobox 5): (TS19, RNA in situ) PMID:41253813
- Zfhx3 (zinc finger homeobox 3): (TS20, RNA in situ) PMID:39320016
- Gata2 (GATA binding protein 2): (TS17, RNA in situ) PMID:29197504
- Lhx2 (LIM homeobox protein 2): (TS18, RNA in situ) PMID:11091089
- Vps4a (vacuolar protein sorting 4A): (TS19, RNA in situ) PMID:37573008; (TS17, RNA in situ) PMID:37573008
- Rapgef5 (Rap guanine nucleotide exchange factor (GEF) 5): (TS17, RNA in situ) PMID:31163262
- Gata3 (GATA binding protein 3): (TS18, RNA in situ) PMID:34272563
- Casp3 (caspase 3): (TS19, immunohistochemistry) PMID:32253237; (TS17, immunohistochemistry) PMID:32253237
- Epha4 (Eph receptor A4): (TS20, RNA in situ) PMID:25073978
- Vps25 (vacuolar protein sorting 25): (TS17, RNA in situ) PMID:37573008; (TS19, RNA in situ) PMID:37573008
- Alx1 (ALX homeobox 1): (TS19, RNA in situ) PMID:29122676; (TS17, RNA in situ) PMID:41850652
- Daam2 (dishevelled associated activator of morphogenesis 2): (TS17, RNA in situ) PMID:15533824
- Fgfr1 (fibroblast growth factor receptor 1): (TS17, RNA in situ) PMID:11165488
- Shh (sonic hedgehog signaling molecule): (TS20, RNA in situ) PMID:18586087; (TS17, RT-PCR) PMID:23872235
- Pantr1 (POU domain, class 3, transcription factor 3 adjacent noncoding transcript 1): (TS19, RNA in situ) PMID:20016822; (TS17, RNA in situ) PMID:20016822
- Egfr (epidermal growth factor receptor): (TS16, immunohistochemistry) PMID:12680467; (TS17, immunohistochemistry) PMID:12680467
- Chmp6 (charged multivesicular body protein 6): (TS19, RNA in situ) PMID:37573008; (TS17, RNA in situ) PMID:37573008
- Six2 (sine oculis-related homeobox 2): (TS19, immunohistochemistry) PMID:18570229
- Chmp4b (charged multivesicular body protein 4B): (TS19, RNA in situ) PMID:37573008; (TS17, RNA in situ) PMID:37573008
- Shox2 (SHOX homeobox 2): (TS18, RNA in situ) PMID:9466998
- Crispld1 (cysteine-rich secretory protein LCCL domain containing 1): (TS19, RNA in situ) PMID:29122676

Further genes annotated to more specific terms (29):
Alx4 Rarg Prrx1 Six1 Mid1 Irf6 Dach1 Tfap2a Mid2 Esrp2 Prrx2 Ranbp1 Tcf7 Rdh10 Mir376c Flnb Gata6 Fgf9 Erbb4 Esrp1 Scube3 Mki67 Flrt3 Dkk1 Jag2
Tbx22 Cyp26a1 Eya1 Dlx5

Structure: latero-nasal process
Identifier: EMAPA:16805
Parent terms: is a nasal process
Child terms with annotated genes: latero-nasal process ectoderm (18); latero-nasal process mesenchyme (33); latero-nasal process epithelium (1)
